# spermatogonium

Organism: Drosophila melanogaster
Source: FlyBase phenotype annotations (phenotypic class, or the anatomical structure affected)

Male germline cell found in the spermatogonial cyst. It specifically expresses bag of marbles (bam), which is required for its differentiation (Witt et al., 2019).

Genes whose perturbation gives this phenotype (13):
- OdsH (Ods-site homeobox): OdsH<0> PMID:23229314
- Doa (Darkener of apricot): Doa<HD> (germline clone, increased number) PMID:23376537; Doa<z8> (germline clone, increased number) PMID:23376537; Doa<Dem> (germline clone, increased number) PMID:23376537
- Klp10A (Kinesin-like protein at 10A): Klp10A<ThbA> PMID:27764551
- Debcl (Death executioner Bcl-2): Debcl<27> PMID:28945745
- tut (tumorous testis): tut<4> PMID:28190776; tut<4> PMID:25412508; tut<1> PMID:25412508; 1 more
- east (enhanced adult sensory threshold): east<hop-7> PMID:12665554
- Strip (Striatin interacting protein): Strip<jam> (third instar larval stage) PMID:31164352
- hop (hopscotch): hop<2> PMID:11752575; hop<25> PMID:11752575
- msi (musashi): msi<1> (somatic clone) PMID:16717192
- bam (bag of marbles): bam<hs.PO> (heat sensitive) PMID:19664993; bam<Δ86> (germline clone, increased number) PMID:14653996
- p53 (p53): p53<5A-1-4> PMID:28945745; p53<E8> PMID:28945745
- drpr (draper): drpr<Δ5> (increased number) PMID:35714186; drpr<Δ5> PMID:35714186
- hyd (hyperplastic discs): hyd<C017> PMID:20604743

Further genes annotated to more specific terms (3):
Cdk1, l(1)12, Pc

Identifier: FBbt:00004935
Parent terms: is a male germline cell; part of spermatogonial cyst
Child terms with annotated genes: primary gonial cell (3); secondary spermatogonium (1)
